# GO0032495 response to muramyl dipeptide

Organism: Mus musculus
Source: miEAA, miRWalk GO mature

microRNAs (15):
- mmu-miR-136-5p
- mmu-miR-324-3p
- mmu-miR-20a-5p
- mmu-miR-146a-5p
- mmu-miR-17-5p
- mmu-miR-34b-5p
- mmu-miR-9-5p
- mmu-miR-141-3p
- mmu-miR-200c-3p
- mmu-miR-34a-5p
- mmu-miR-124-3p
- mmu-miR-200b-3p
- mmu-miR-106b-5p
- mmu-miR-181a-5p
- mmu-miR-16-5p
